microRNA set: type I interferon receptor activity (GO:0004905)
Species: Mus musculus
Database: miEAA, GO Annotations indirect mature

microRNAs (31):
- mmu-let-7a-5p
- mmu-let-7b-5p
- mmu-let-7c-5p
- mmu-let-7d-5p
- mmu-let-7e-5p
- mmu-let-7f-5p
- mmu-let-7g-5p
- mmu-let-7i-5p
- mmu-miR-10a-5p
- mmu-miR-10b-5p
- mmu-miR-1953
- mmu-miR-1961
- mmu-miR-202-3p
- mmu-miR-24-3p
- mmu-miR-29a-3p
- mmu-miR-3082-5p
- mmu-miR-3097-3p
- mmu-miR-3100-5p
- mmu-miR-3104-5p
- mmu-miR-329-3p
- mmu-miR-339-5p
- mmu-miR-350-3p
- mmu-miR-362-3p
- mmu-miR-450b-3p
- mmu-miR-5135
- mmu-miR-665-3p
- mmu-miR-695
- mmu-miR-697
- mmu-miR-706
- mmu-miR-717
- mmu-miR-98-5p
